# regulation of oxidative stress-induced cell death

Organism: Homo sapiens
Source: Harmonizome dataset GO Biological Process Annotations
Set type: biological process
Association: gene-biological process associations from curated gene annotations
Measurement: association by literature curation

Any process that modulates the frequency, rate or extent of oxidative stress-induced cell death. (Gene Ontology, GO_1903201)

Genes (40):
- MCL1 (MCL1 apoptosis regulator, BCL2 family member)
- NOL3 (nucleolar protein 3)
- MAPK7 (mitogen-activated protein kinase 7)
- RACK1 (receptor for activated C kinase 1)
- AKT1 (AKT serine/threonine kinase 1)
- SOD1 (superoxide dismutase 1)
- SOD2 (superoxide dismutase 2)
- PRKN (parkin RBR E3 ubiquitin protein ligase)
- PDILT (protein disulfide isomerase like, testis expressed)
- HIF1A (hypoxia inducible factor 1 subunit alpha)
- PARK7 (Parkinsonism associated deglycase)
- PYCR1 (pyrroline-5-carboxylate reductase 1)
- P4HB (prolyl 4-hydroxylase subunit beta)
- MET (MET proto-oncogene, receptor tyrosine kinase)
- TXN (thioredoxin)
- PDIA2 (protein disulfide isomerase family A member 2)
- PINK1 (PTEN induced kinase 1)
- ATF4 (activating transcription factor 4)
- NFE2L2 (NFE2 like bZIP transcription factor 2)
- NONO (non-POU domain containing octamer binding)
- NOX1 (NADPH oxidase 1)
- GPX1 (glutathione peroxidase 1)
- HSPB1 (heat shock protein family B (small) member 1)
- SFPQ (splicing factor proline and glutamine rich)
- NME5 (NME/NM23 family member 5)
- HGF (hepatocyte growth factor)
- GPR37 (G protein-coupled receptor 37)
- UBQLN1 (ubiquilin 1)
- INS (insulin)
- VNN1 (vanin 1)
- SIRT1 (sirtuin 1)
- TRAP1 (TNF receptor associated protein 1)
- LRRK2 (leucine rich repeat kinase 2)
- GPR37L1 (G protein-coupled receptor 37 like 1)
- BAG5 (BAG cochaperone 5)
- STK26 (serine/threonine kinase 26)
- FBXW7 (F-box and WD repeat domain containing 7)
- MMP3 (matrix metallopeptidase 3)
- HDAC6 (histone deacetylase 6)
- HTRA2 (HtrA serine peptidase 2)

Link: http://amigo.geneontology.org/amigo/term/GO:1903201
